GO term: calcium ion import into sarcoplasmic reticulum
Species: Mus musculus
Database: Gene Ontology annotations
Description: The directed movement of calcium ions into a sarcoplasmic reticulum.
Identifier: GO:1990036
Parent terms: is a intracellular transport; is a sarcoplasmic reticulum calcium ion transport
Aspect: biological process
Evidence codes: IEA electronic annotation; IMP mutant phenotype; ISO sequence orthology; ISS sequence or structural similarity

Genes annotated directly (3):
- Zmpste24 (zinc metallopeptidase, STE24): acts upstream of or within, IMP PMID:27799555
- Atp2a1 (ATPase, Ca++ transporting, cardiac muscle, fast twitch 1): involved in, ISS
- Atp2a2 (ATPase, Ca++ transporting, cardiac muscle, slow twitch 2): involved in, IMP PMID:29475982; ISO; IEA
